microRNA set: Rtf1
Species: Mus musculus
Database: miEAA, TransmiR Transcription factors precursor

microRNAs (2):
- mmu-mir-6236
- mmu-mir-6965
